protein O-acetylglucosaminyltransferase activity
Aspergillus nidulans FGSC A4, Gene Ontology annotations

Catalysis of the reaction: UDP-N-acetyl-D-glucosamine + [protein]-L-serine = UDP + [protein]-3-O-(N-acetyl-D-glucosaminyl)-L-serine, or UDP-N-acetyl-D-glucosamine + [protein]-L-threonine = UDP + [protein]-3-O-(N-acetyl-D-glucosaminyl)-L-threonine.

Identifier: GO:0097363
Synonyms: O-GlcNAc transferase; O-linked N-acetylglucosaminyltransferase; OGTase; protein O-GlcNAc transferase activity; UDP-N-acetyl-D-glucosamine:protein-O-beta-N-acetyl-D-glucosaminyl transferase
Parent terms: is a acetylglucosaminyltransferase activity; is a catalytic activity, acting on a protein
Aspect: molecular function
Evidence codes: IEA electronic annotation

Genes annotated directly (1):
- ANIA_00265 (UDP-N-acetylglucosaminyltransferase): enables, IEA
